Organism: Rattus norvegicus
Source: miEAA, GO Annotations indirect mature

microRNAs (2):
rno-miR-133a-5p, rno-miR-101a-3p

microRNA set: positive regulation of amyloid precursor protein catabolic process (GO:1902993)
